Organism: Mus musculus
Source: Alliance of Genome Resources disease annotations
Evidence codes: IEA electronic annotation; TAS traceable author statement

Associated genes (6):
- Kcnj10 (potassium inwardly-rectifying channel, subfamily J, member 10): implicated, TAS (Kcnj10<tm1Lst>) PMID:11466414; TAS (Kcnj10<tm1Lst>) PMID:19420365 | implicated via orthology, IEA based on KCNJ10 (Hsa), kcnj10a (Dre)
- Kcnj12 (potassium inwardly-rectifying channel, subfamily J, member 12): implicated via orthology, IEA based on Irk2 (Dme)
- Kcnj14 (potassium inwardly-rectifying channel, subfamily J, member 14): implicated via orthology, IEA based on Irk2 (Dme)
- Kcnj16 (potassium inwardly-rectifying channel, subfamily J, member 16): implicated via orthology, IEA based on Irk2 (Dme)
- Kcnj2 (potassium inwardly-rectifying channel, subfamily J, member 2): implicated via orthology, IEA based on Irk2 (Dme)
- Kcnj4 (potassium inwardly-rectifying channel, subfamily J, member 4): implicated via orthology, IEA based on Irk2 (Dme)

Disease: EAST syndrome
A syndrome characterized by seizures, sensorineural deafness, ataxia, mental retardation, and electrolyte imbalance and has material basis in homozygous or compound heterozygous mutation in the KCNJ10 gene on chromosome 1q23.
Identifier: DOID:0060484
Synonyms: epilepsy, ataxia, sensorineural deafness and tubulopathy; seizures, sensorineural deafness, ataxia, intellectual disability, and electrolyte imbalance syndrome; seizures, sensorineural deafness, ataxia, mental retardation and electrolyte imbalance; SESAMES; SeSAME syndrome
Parent terms: is a autosomal recessive disease; is a sensorineural hearing loss; is a intellectual disability; is a visual epilepsy; is a syndrome
